Set: volume-sensitive anion channel activity
Species: Homo sapiens
Database: Harmonizome dataset GO Molecular Function Annotations 2023
Description: Catalysis of the transmembrane transfer of an anion by a volume-sensitive channel. An anion is a negatively charged ion. A volume-sensitive channel is a channel that responds to changes in the volume of a cell. (Gene Ontology, GO_0005225)
Link: http://amigo.geneontology.org/amigo/term/GO:0005225
Set type: molecular function
Association: gene-molecular function associations from curated gene annotations
Measurement: association by literature curation

Genes (9):
- CLCN3 (Cl-/H+ antiporter 3)
- LRRC8A (leucine rich repeat containing 8 VRAC subunit A)
- LRRC8B (leucine rich repeat containing 8 VRAC subunit B)
- LRRC8C (leucine rich repeat containing 8 VRAC subunit C)
- LRRC8D (leucine rich repeat containing 8 VRAC subunit D)
- LRRC8E (leucine rich repeat containing 8 VRAC subunit E)
- TTYH1 (tweety family member 1)
- TTYH2 (tweety family member 2)
- TTYH3 (tweety family member 3)
